Organism: Homo sapiens
Source: Alliance of Genome Resources disease annotations
Evidence codes: IAGP association of genotype and phenotype

Associated genes (1):
- FANCG: implicated, IAGP

Disease: Fanconi anemia complementation group G
A Fanconi anemia that has material basis in homozygous or compound heterozygous mutation in the XRCC9 gene on chromosome 9p13.
Identifier: DOID:0111086
Synonyms: FANCG; FANCG-related disorder
Parent terms: is a monogenic disease; is a Fanconi anemia
